Cell type: Ms4a-expressing chemosensory receptor cell (ms4), Olfactory epithelia
Species: Mus musculus
Database: singleCellBase
Papers: A Population of Navigator Neurons Is Essential for Olfactory Map Formation during the Critical Period
Tissue: Olfactory epithelia

Markers, PMID 30482691 (3):
- Ms4a7 (membrane-spanning 4-domains, subfamily A, member 7)
- Ms4a6c (membrane-spanning 4-domains, subfamily A, member 6C)
- Ms4a4c (membrane-spanning 4-domains, subfamily A, member 4C)
